HOXB1 (homeobox B1)
Homo sapiens, ChEA3 tissue library, skin

Content: genes co-expressed with the factor in samples of this tissue

Co-expressed genes (300):
ZACNP1, AC006335.10, OR6D1P, OR13C4, RP11-118G23.4, OR4C3, C3P1, MTCO3P46, RP11-445P19.2, BMP6P1, RP5-859I17.2, MTCO1P9, OR52N5, RP11-1360M22.2, RP11-702M1.2, SMR3A, RP11-505K1.1, RP11-33E15.1, RP13-619I2.2, RP11-113D19.9, RP11-726G23.6, TEX13A, MTND3P8, HLA-DPA2, MTND4LP21,
AC106883.1, RP11-1003J3.1, TSPY2, RP11-101E19.7, CYP2A7P1, RP11-439K3.4, BCL9P1, SNX19P1, ACE3P, AC016831.3, MTND1P18, FAM166AP6, GOLGA6L17P, RP11-1E11.2, RP11-48O20.5, RP11-149P14.1, AP001506.1, RP11-74M13.3, VDAC1P13, ZKSCAN7P1, MTCO3P18, OR5B17, MTND3P9, MTND5P30, AC003958.6,
RP11-386I14.2, KRT18P39, MTND1P33, AC079395.1, RP11-568A7.1, PABPC1P5, CHRND, MTND2P39, RPS15AP34, RP11-726G23.12, MTCO3P7, RP11-1217F2.18, IGKV1OR2-118, MTCO3P38, AC009286.1, CDC50CP, OR2L1P, RP11-95P9.1, HSF5, AC008074.5, OR2T34, MTATP6P4, MTCO3P5, CD7, DPRXP6,
RP13-210D15.1, AC013286.1, RP11-351O2.2, LIN28AP2, RNF133, LYZL1, OR1C1, MTND4P27, OR2M3, CHIAP1, CTD-2272G21.1, MTCO3P43, RPS29P24, PHB1P15, OR6C2, AC087163.2, VN1R38P, MTND2P7, KIF4CP, DAO, RP11-787P24.4, DCST1, TRAJ41, ACTG1P22, RP11-338I24.1,
GU182353.1, RP11-1059L18.1, AC073987.2, BPIFB6, SRY, TSKS, RP11-728L1.1, AC062016.2, MTCO2P29, OR7E26P, ETF1P1, RPL7P2, TMPRSS6, MTCO1P45, CYP46A4P, OTOP1, AC068279.3, TMPOP1, RHAG, RUFY4, FCER2, SPMAP2L, OR6U2P, SH2D4B, MAN1A2P1,
SNN, MTND5P29, UBTFL10, FABP5P5, GPR61, RP11-274E6.1, MTND2P31, LILRP2, RP3-432I18.1, AC068134.10, CTC-429C10.7, AC091304.1, CTD-2031P19.4, RPL41P5, TMEM97P2, GOLGA8CP, OR4A40P, MARK2P13, AC111200.7, Z98941.1, TSPY10, RP11-379F4.1, FAM90A27P, RP11-191A15.1, RP11-64D22.1,
RBMY1HP, SPATA31F2P, KNOP1P2, MTND3P13, RP1-92C4.1, OR2W1, OFD1P12Y, CTU1, RP11-666F17.2, RP1-281H8.3, OR7E111P, NOS2P4, HPGDS, MTND3P3, RP11-631M21.7, DNAJC19P5, MTND5P27, THPO, MTND4P8, FYTTD1P1, MRPS6P2, MTND5P13, BUD13P1, RP11-468N14.3, DDX43P1,
MTND2P20, RP1-21O18.3, RP5-1100E15.4, RP11-769N21.2, BCRP8, ZBED1P1, OR7E7P, CTD-2272D18.2, PROK1, MIX23P1, RNASE11, MTCYBP23, IGLV5-52, TPRX1, MTCO1P1, DLGAP2, DDX18P5, MTCYBP1, LIPF, OR2T3, VN1R17P, NKAIN3, LPCAT2BP, GOLGA6L6, HNRNPA1P49,
RP11-190A12.7, RP11-382B18.5, RP11-104D21.1, TRBV14, RPL41P1, PABPC1P13, RP11-13L2.1, C1QTNF12, RP11-163O19.11, FARSBP1, TRGJP1, RP11-1275J23.3, AC140725.7, TOMM22P2, POTEB, LTA, RP11-93M12.1, MTND3P7, VN1R78P, RP11-134C1.1, OR5AK3P, EFL1P2, OR6R1P, SFRP5, IFNNP,
SPAM1, UGT3A1, KAZN, KIF22, HNRNPA1P1, ABCD1P5, LY6G6C, XXBAC-B562F10.11, PTGDR2, CTD-2535L24.2, OR11I1P, RP6-127F18.2, GNG10P1, RPL30P6, RP3-388N15.2, SDHCP3, MTCYBP5, PLG, CTB-179I1.3, CXorf65, TSSK4, RP11-927P21.12, OR4N5, MTATP6P15, HLA-DRB7,
TBC1D21, DRGX, IL17RE, RP11-748L13.7, RP11-122G18.9, HDAC10, RAB28P4, RP11-574M7.2, AC005351.1, TMEM215, RP11-514P8.7, OR5AQ1P, SLC23A1, KRTAP21-1, MTCO2P9, LRFN5, MESTP2, PLET1, RP11-93B21.1, PABPC1P6, GAPT, HLF, DUSP8P1, BTNL10P, ARR3,
ZCCHC18, CYCSP4, PRYP1, AC007064.22, NUP210P3, IGKV2-10, NPM1P26, KRI1, NPBWR2, TLCD3A, KCNA1, RP11-169D4.3, RP11-1H8.1, MTND5P32, SSTR3, MTND6P8, DMTN, FTLP14, PTCHD3P3, RP11-477J21.2, FCRL6, ITPRID1, RP11-438F14.10, OR4K3, CHRNA1
